Relations of Homo sapiens INO80 in MSigDB transcription factor motif sets, through Pathway Commons

INO80 has its expression controlled by AR; ATF2; ELK1; ESRRA; ETV7; GTF2A1; GTF2A2; JUN; LEF1; MAX; MAZ; MYC; MYCN; MYOG; PAX2; SP1.